Gene set: GEDATOLISIB
Species: Homo sapiens
Database: Enrichr library DGIdb Drug Targets 2024
Set type: protein targets of a drug or compound
Resource: https://dgidb.org/

Genes (17):
AKT1, AKT1S1, MTOR, NOS3, NRAS, PIK3CA, PIK3CB, PIK3CD, PIK3CG, PIK3R1, PIK3R2, PIK3R3, PIK3R5, PTEN, STK11, TP53, VHL
